microRNA set: positive regulation of arachidonic acid secretion (GO:0090238)
Species: Mus musculus
Database: miEAA, GO Annotations indirect mature

microRNAs (9):
- mmu-miR-196b-5p
- mmu-miR-329-3p
- mmu-miR-546
- mmu-miR-196a-5p
- mmu-miR-362-5p
- mmu-miR-19b-3p
- mmu-miR-362-3p
- mmu-miR-876-3p
- mmu-miR-140-5p
